protein serine/threonine kinase binding
Bos taurus, Gene Ontology annotations

Binding to a protein serine/threonine kinase.

Identifier: GO:0120283
Parent terms: is a protein kinase binding
Aspect: molecular function
Evidence codes: IEA electronic annotation; ISS sequence or structural similarity

Genes annotated directly (1):
- DAZAP2 (DAZ associated protein 2): enables, ISS; IEA

Genes annotated directly: enables, IEA (8):
AXIN1, CDKN1A, IRF5, MAPRE3, RIPK1, RIPK3, SLC12A2, STING1
